GO term: DNA repair-dependent chromatin remodeling
Species: Aspergillus nidulans FGSC A4
Database: Gene Ontology annotations
Description: A chromatin remodeling process that allows DNA repair enzyme to access genomic DNA and repair DNA lesions.
Identifier: GO:0140861
Synonyms: DNA damage-dependent chromatin remodelling
Parent terms: is a chromatin remodeling; part of DNA damage response
Aspect: biological process
Evidence codes: IBA biological aspect of ancestor

Genes annotated directly (1):
- AN1226: involved in, IBA
